Organism: Homo sapiens
Source: Harmonizome dataset Sanger Dependency Map Cancer Cell Line Proteomics
Set type: cell line
Association: gene-cell line associations by differential expression of genes across cell lines
Measurement: protein expression by mass spectrometry

Higher abundance (99):
- FLJ31662
- KRT14 (keratin 14)
- CLIC6 (CLIC family member 6)
- NELFA (negative elongation factor complex member A)
- SP100 (SP100 nuclear body protein)
- GPC1 (glypican 1)
- NUP214 (nucleoporin 214)
- EHD4 (EH domain containing 4)
- CHMP1B (charged multivesicular body protein 1B)
- UBE2Q1 (ubiquitin conjugating enzyme E2 Q1)
- SIDT1 (SID1 transmembrane family member 1)
- MAP3K3 (mitogen-activated protein kinase kinase kinase 3)
- MX1 (MX dynamin like GTPase 1)
- ANXA8L1 (annexin A8 like 1)
- NSUN2 (NOP2/Sun RNA methyltransferase 2)
- ANXA8 (annexin A8)
- IRF9 (interferon regulatory factor 9)
- DDR1 (discoidin domain receptor tyrosine kinase 1)
- UBQLN2 (ubiquilin 2)
- BICD2 (BICD cargo adaptor 2)
- POLR1G (RNA polymerase I subunit G)
- ASS1 (argininosuccinate synthase 1)
- FMR1 (fragile X messenger ribonucleoprotein 1)
- NFKBIE (NFKB inhibitor epsilon)
- SLK (STE20 like kinase)
- PDLIM1 (PDZ and LIM domain 1)
- CNOT12 (CCR4-NOT transcription complex subunit 12)
- IRF6 (interferon regulatory factor 6)
- ANK3 (ankyrin 3)
- ZNF146 (zinc finger protein 146)
- PSMD5 (proteasome 26S subunit, non-ATPase 5)
- CSNK1A1 (casein kinase 1 alpha 1)
- EBAG9 (estrogen receptor binding site associated antigen 9)
- GLYR1 (glyoxylate reductase 1 homolog)
- STAT1 (signal transducer and activator of transcription 1)
- LOC101928572 (uncharacterized LOC101928572)
- RAB30 (RAB30, member RAS oncogene family)
- PACSIN3 (protein kinase C and casein kinase substrate in neurons 3)
- SMCHD1 (structural maintenance of chromosomes flexible hinge domain containing 1)
- GCLC (glutamate-cysteine ligase catalytic subunit)
- FOXK1 (forkhead box K1)
- SERPINB5 (serpin family B member 5)
- L1RE1
- CNPY3 (canopy FGF signaling regulator 3)
- IFIT1 (interferon induced protein with tetratricopeptide repeats 1)
- LTBP1 (latent transforming growth factor beta binding protein 1)
- PPP1R3D (protein phosphatase 1 regulatory subunit 3D)
- SLC1A3 (solute carrier family 1 member 3)
- OAS3 (2'-5'-oligoadenylate synthetase 3)
- PLEKHA1 (pleckstrin homology domain containing A1)
- RBM39 (RNA binding motif protein 39)
- CAPN1 (calpain 1)
- TIAL1 (TIA1 cytotoxic granule associated RNA binding protein like 1)
- TAX1BP3 (Tax1 binding protein 3)
- PDLIM2 (PDZ and LIM domain 2)
- PAIP1 (poly(A) binding protein interacting protein 1)
- ARHGAP5 (Rho GTPase activating protein 5)
- POP1 (POP1 ribonuclease P/MRP subunit)
- ITPRIP (inositol 1,4,5-trisphosphate receptor interacting protein)
- PSAT1 (phosphoserine aminotransferase 1)
- SCPEP1 (serine carboxypeptidase 1)
- NADK2 (NAD kinase 2, mitochondrial)
- IFIT3 (interferon induced protein with tetratricopeptide repeats 3)
- IRAK1 (interleukin 1 receptor associated kinase 1)
- SET (SET nuclear proto-oncogene)
- COBLL1 (cordon-bleu WH2 repeat protein like 1)
- DDX60 (DExD/H-box helicase 60)
- NELFE (negative elongation factor complex member E)
- DCAF11 (DDB1 and CUL4 associated factor 11)
- GRHL2 (grainyhead like transcription factor 2)
- USE1 (unconventional SNARE in the ER 1)
- PLSCR1 (phospholipid scramblase 1)
- KRT16 (keratin 16)
- ISG15 (ISG15 ubiquitin like modifier)
- KRT15 (keratin 15)
- TFG (trafficking from ER to golgi regulator)
- BAG3 (BAG cochaperone 3)
- BLOC1S2 (biogenesis of lysosomal organelles complex 1 subunit 2)
- NELFCD (negative elongation factor complex member C/D)
- WDR5 (WD repeat domain 5)
- PPP4R1 (protein phosphatase 4 regulatory subunit 1)
- RNMT (RNA guanine-7 methyltransferase)
- SMG8 (SMG8 nonsense mediated mRNA decay factor)
- PLCB3 (phospholipase C beta 3)
- GNG10 (G protein subunit gamma 10)
- KRT5 (keratin 5)
- ANXA11 (annexin A11)
- CDC42BPA (CDC42 binding protein kinase alpha)
- GAPVD1 (GTPase activating protein and VPS9 domains 1)
- DNAAF5 (dynein axonemal assembly factor 5)
- NCK1 (NCK adaptor protein 1)
- EEF2K (eukaryotic elongation factor 2 kinase)
- KRT4 (keratin 4)
- IMMP2L (inner mitochondrial membrane peptidase subunit 2)
- KANK1 (KN motif and ankyrin repeat domains 1)
- MALT1 (MALT1 paracaspase)
- MAPK3 (mitogen-activated protein kinase 3)
- EFCAB5 (EF-hand calcium binding domain 5)
- EIF2AK2 (eukaryotic translation initiation factor 2 alpha kinase 2)

Lower abundance (99):
- ABCB10 (ATP binding cassette subfamily B member 10)
- ACAA2 (acetyl-CoA acyltransferase 2)
- ACSL4 (acyl-CoA synthetase long chain family member 4)
- ANPEP (alanyl aminopeptidase, membrane)
- APC2 (APC regulator of Wnt signaling pathway 2)
- ARHGEF40 (Rho guanine nucleotide exchange factor 40)
- ATG5 (autophagy related 5)
- BAG2 (BAG cochaperone 2)
- BAG5 (BAG cochaperone 5)
- CAMKK2 (calcium/calmodulin dependent protein kinase kinase 2)
- CAP2 (cyclase associated actin cytoskeleton regulatory protein 2)
- CARMIL1 (capping protein regulator and myosin 1 linker 1)
- CASP6 (caspase 6)
- CD320 (CD320 molecule)
- CEP104 (centrosomal protein 104)
- CLCN7 (Cl-/H+ antiporter 7)
- COQ5 (coenzyme Q5, methyltransferase)
- COX8A (cytochrome c oxidase subunit 8A)
- CXCR4 (C-X-C motif chemokine receptor 4)
- DEF6 (DEF6 guanine nucleotide exchange factor)
- DPM1 (dolichyl-phosphate mannosyltransferase subunit 1, catalytic)
- DUS2 (dihydrouridine synthase 2)
- DUS3L (dihydrouridine synthase 3 like)
- EDEM3 (ER degradation enhancing alpha-mannosidase like protein 3)
- EEIG2 (EEIG family member 2)
- EFL1 (elongation factor like GTPase 1)
- EIF4EBP1 (eukaryotic translation initiation factor 4E binding protein 1)
- ELOVL1 (ELOVL fatty acid elongase 1)
- ENG (endoglin)
- EPB41L3 (erythrocyte membrane protein band 4.1 like 3)
- EPM2AIP1 (EPM2A interacting protein 1)
- EPS15 (epidermal growth factor receptor pathway substrate 15)
- ERGIC1 (endoplasmic reticulum-golgi intermediate compartment 1)
- ETFDH (electron transfer flavoprotein dehydrogenase)
- EXD2 (exonuclease 3'-5' domain containing 2)
- FADD (Fas associated via death domain)
- FAM89A (family with sequence similarity 89 member A)
- FIP1L1 (factor interacting with PAPOLA and CPSF1)
- FLAD1 (flavin adenine dinucleotide synthetase 1)
- FNBP4 (formin binding protein 4)
- GOLPH3L (golgi phosphoprotein 3 like)
- HAT1 (histone acetyltransferase 1)
- HNRNPH1 (heterogeneous nuclear ribonucleoprotein H1)
- HSPA13 (heat shock protein family A (Hsp70) member 13)
- IER3IP1 (immediate early response 3 interacting protein 1)
- IGSF8 (immunoglobulin superfamily member 8)
- KCNAB2 (potassium voltage-gated channel subfamily A regulatory beta subunit 2)
- KMT2B (lysine methyltransferase 2B)
- LDB1 (LIM domain binding 1)
- LLGL2 (LLGL scribble cell polarity complex component 2)
- LOC442389
- MAEA (macrophage erythroblast attacher, E3 ubiquitin ligase)
- MARCKSL1 (MARCKS like 1)
- MBLAC2 (metallo-beta-lactamase domain containing 2)
- MED11 (mediator complex subunit 11)
- MED26 (mediator complex subunit 26)
- MUC20 (mucin 20, cell surface associated)
- NCOA7 (nuclear receptor coactivator 7)
- NECTIN3 (nectin cell adhesion molecule 3)
- NGLY1 (N-glycanase 1)
- NPAT (nuclear protein, coactivator of histone transcription)
- PAPOLG (poly(A) polymerase gamma)
- PDE4DIP (phosphodiesterase 4D interacting protein)
- PDIA5 (protein disulfide isomerase family A member 5)
- PELO (pelota mRNA surveillance and ribosome rescue factor)
- PIEZO1 (piezo type mechanosensitive ion channel component 1 (Er blood group))
- PIM1 (Pim-1 proto-oncogene, serine/threonine kinase)
- PIP4K2B (phosphatidylinositol-5-phosphate 4-kinase type 2 beta)
- POLG2 (DNA polymerase gamma 2, accessory subunit)
- POLR2G (RNA polymerase II subunit G)
- PPOX (protoporphyrinogen oxidase)
- RAB11FIP5 (RAB11 family interacting protein 5)
- RAB32 (RAB32, member RAS oncogene family)
- RABIF (RAB interacting factor)
- RAP1A (RAP1A, member of RAS oncogene family)
- RAVER2 (ribonucleoprotein, PTB binding 2)
- RFTN1 (raftlin, lipid raft linker 1)
- RNF214 (ring finger protein 214)
- RPL26L1 (ribosomal protein L26 like 1)
- SCCPDH (saccharopine dehydrogenase (putative))
- SENP1 (SUMO specific peptidase 1)
- SETD2 (SET domain containing 2, histone lysine methyltransferase)
- SLC30A7 (solute carrier family 30 member 7)
- SLC39A6 (solute carrier family 39 member 6)
- SNRPF (small nuclear ribonucleoprotein polypeptide F)
- SPOUT1 (SPOUT domain containing methyltransferase 1)
- STX12 (syntaxin 12)
- STX18 (syntaxin 18)
- SUMO3 (small ubiquitin like modifier 3)
- TBC1D20 (TBC1 domain family member 20)
- TICRR (TOPBP1 interacting checkpoint and replication regulator)
- TMEM192 (transmembrane protein 192)
- TOR2A (torsin family 2 member A)
- TP53RK (TP53 regulating kinase)
- TRAPPC3 (trafficking protein particle complex subunit 3)
- VMA21 (vacuolar ATPase assembly factor VMA21)
- VRK1 (VRK serine/threonine kinase 1)
- WAC (WW domain containing adaptor with coiled-coil)
- WDR13 (WD repeat domain 13)

Set: PCI-6A
cell line derived from -666 (Catalogue of Somatic Mutations In Cancer)
Link: https://cellmodelpassports.sanger.ac.uk/passports/SIDM00115
